# encephalopathy, neonatal severe, with lactic acidosis and brain abnormalities

Organism: Homo sapiens
Source: GenCC gene-disease validity submissions

Genes (1):
- LIPT2 (lipoyl(octanoyl) transferase 2): limited (autosomal recessive, Ambry Genetics); strong (autosomal recessive, Genomics England PanelApp); strong (autosomal recessive, G2P) PMID:28757203; strong (autosomal recessive, PanelApp Australia) PMID:28757203

Identifier: MONDO:0060562
